# retinitis pigmentosa 108

Organism: Homo sapiens
Source: Alliance of Genome Resources disease annotations
Evidence codes: IAGP association of genotype and phenotype

A retinitis pigmentosa that is characterized by onset of symptoms later in life (fourth to fifth decades) and that has material basis in homozygous or compound heterozygous mutation in the SAXO6 gene on chromosome 12q15. Most affected individuals experience photophobia and reduced visual acuity, and funduscopy shows the typical changes of RP, with optic disc pallor, retinal vessel attenuation, and bone-spicule pigmentary changes in the midperiphery.

Associated genes (1):
- SAXO6 (stabilizer of axonemal microtubules 6): implicated, IAGP

Identifier: DOID:0051101
Synonyms: RP108
Parent terms: is a autosomal recessive disease; is a retinitis pigmentosa
